Organism: Homo sapiens
Source: miEAA, miRPathDB GO Molecular function mature

microRNAs (6):
- hsa-miR-6076
- hsa-miR-1185-2-3p
- hsa-miR-144-3p
- hsa-miR-1185-1-3p
- hsa-let-7f-2-3p
- hsa-miR-6797-3p

microRNA set: chloride channel inhibitor activity
